Gene list: GOBP_REGULATION_OF_CYTOPLASMIC_TRANSLATION
Species: Mus musculus
Database: MSigDB 2026.2.Mm, GO biological process
Description: regulation of cytoplasmic translation
Exact source: GO:2000765

Members (46):
Igf2bp1, Dap, Cpeb1, Npm1, Dhx9, Csde1, Piwil2, Rbm24, Akt2, Hhex, Eef2, Nmnat2, Piwil1, Sh3bgrl, Dhx36, Cpeb4, Prrc2c, Hnrnpu, Prrc2b, Parp16, Fmr1, Ythdf2, Alkbh3, Cnbp, Eif2ak2,
Htatip2, Pkm, Prrc2a, Impact, Hnrnpd, Paip1, Habp4, Dapl1, Pkp1, Mettl3, Unk, Ybx1, Serbp1, Cpeb2, Rpl13a, Cpeb3, Zfp385a, Lin28a, Eif2ak4, Syncrip, Nck1
